Gene list: TG(18:3(6Z,9Z,12Z)/22:6(4Z,7Z,10Z,13Z,16Z,19Z)/22:4(7Z,10Z,13Z,16Z))
Species: Homo sapiens
Database: Harmonizome dataset HMDB Metabolites of Enzymes
Link: http://www.hmdb.ca/metabolites/HMDB53242
Set type: metabolite
Association: protein-metabolite associations by manual literature curation
Measurement: association by literature curation

Genes (34):
- CEL (carboxyl ester lipase)
- P4HB (prolyl 4-hydroxylase subunit beta)
- MGLL (monoglyceride lipase)
- LIPC (lipase C, hepatic type)
- LIPA (lipase A, lysosomal acid type)
- PNLIPRP2 (pancreatic lipase related protein 2 (gene/pseudogene))
- LIPF (lipase F, gastric type)
- PNLIPRP1 (pancreatic lipase related protein 1)
- APOC3 (apolipoprotein C3)
- CES1 (carboxylesterase 1)
- APOA1 (apolipoprotein A1)
- PNPLA3 (patatin like domain 3, 1-acylglycerol-3-phosphate O-acyltransferase)
- MOGAT3 (monoacylglycerol O-acyltransferase 3)
- DGAT1 (diacylglycerol O-acyltransferase 1)
- CPT2 (carnitine palmitoyltransferase 2)
- MTTP (microsomal triglyceride transfer protein)
- DGAT2 (diacylglycerol O-acyltransferase 2)
- SLC27A1 (solute carrier family 27 member 1)
- LIPE (lipase E, hormone sensitive type)
- MOGAT2 (monoacylglycerol O-acyltransferase 2)
- APOB (apolipoprotein B)
- APOE (apolipoprotein E)
- LPL (lipoprotein lipase)
- CPT1A (carnitine palmitoyltransferase 1A)
- APOA4 (apolipoprotein A4)
- CETP (cholesteryl ester transfer protein)
- APOA5 (apolipoprotein A5)
- MOGAT1 (monoacylglycerol O-acyltransferase 1)
- PLB1 (phospholipase B1)
- CD36 (CD36 molecule (CD36 blood group))
- PNLIP (pancreatic lipase)
- PNPLA4 (patatin like domain 4, phospholipase and triacylglycerol lipase)
- CPT1B (carnitine palmitoyltransferase 1B)
- LIPG (lipase G, endothelial type)
